Gene list: chrysin
Species: Homo sapiens
Database: Harmonizome dataset CTD Gene-Chemical Interactions
Description: A dihydroxyflavone in which the two hydroxy groups are located at positions 5 and 7. (Chemical Entities of Biological Interest Ontology, CHEBI_75095)
Link: http://ctdbase.org/detail.go?type=chem&acc=C043561
Set type: chemical
Association: gene-chemical associations by manual literature curation
Measurement: association by literature curation

Genes (75):
ABCB1, ABCC1, ABCC2, ABCC3, ABCC5, ABCG2, AFP, AHR, AKR1B10, AKT1, ARNT, ARRB2, BAX, BCL2, BCL2L1, CASP1, CASP3, CASP8, CASP9, CAT, CCNB1, CDKN1A, CTNNB1, CXCL8, CYP19A1,
CYP1A1, CYP1A2, CYP1B1, CYP2C9, CYP3A4, ESR1, ESR2, FOS, FSHB, GADD45B, GCLC, GCLM, HMOX1, ICAM1, IL10, IL1B, IL6, JUN, LHB, MAPK1, MPO, NFE2L2, NFKBIA, NOS2, PCNA,
PGD, PLCG1, PPARG, PTGS2, RELA, SFN, SHBG, SLC16A1, SULT1A1, SULT1E1, TBK1, TNF, TNFSF10, TP53, TP53I3, TP63, TP73, UGT1A1, UGT1A10, UGT1A6, UGT1A7, UGT1A8, UGT1A9, UGT2B15, XIAP
